# cytoskeletal protein binding (GO:0008092)

Organism: Homo sapiens
Source: miEAA, GO Annotations indirect mature

microRNAs (765):
hsa-miR-4677-3p hsa-miR-3183 hsa-miR-1827 hsa-miR-143-5p hsa-miR-363-3p hsa-miR-23c hsa-miR-6871-3p hsa-miR-6780a-5p hsa-miR-3689c hsa-miR-6511a-5p hsa-miR-4534 hsa-miR-103a-2-5p hsa-miR-6771-3p hsa-miR-143-3p hsa-miR-5189-5p hsa-miR-1233-3p hsa-miR-7162-3p hsa-miR-519b-3p hsa-miR-6738-5p hsa-miR-543 hsa-miR-940 hsa-miR-6827-5p hsa-miR-4668-3p hsa-miR-30e-5p hsa-miR-676-5p
hsa-miR-6516-5p hsa-miR-30d-3p hsa-miR-5009-3p hsa-miR-3135a hsa-miR-6893-5p hsa-miR-8054 hsa-miR-1911-3p hsa-miR-365a-3p hsa-miR-6890-3p hsa-miR-221-5p hsa-miR-10a-5p hsa-miR-6766-3p hsa-miR-526b-3p hsa-miR-101-3p hsa-miR-3978 hsa-miR-510-5p hsa-miR-302c-5p hsa-miR-665 hsa-miR-5194 hsa-miR-1270 hsa-miR-4451 hsa-miR-6827-3p hsa-miR-6808-5p hsa-miR-6513-5p hsa-miR-133b
hsa-miR-6828-5p hsa-miR-8085 hsa-miR-20a-5p hsa-miR-1304-3p hsa-miR-6823-3p hsa-miR-548av-5p hsa-miR-122-3p hsa-miR-6874-3p hsa-miR-6872-3p hsa-miR-6822-3p hsa-miR-3651 hsa-miR-211-5p hsa-miR-583 hsa-miR-4524a-3p hsa-miR-4784 hsa-miR-1273h-5p hsa-miR-7-1-3p hsa-miR-4423-3p hsa-miR-204-5p hsa-miR-4300 hsa-miR-6511b-5p hsa-miR-5692b hsa-miR-4763-3p hsa-miR-514a-3p hsa-miR-4293
hsa-miR-3681-5p hsa-miR-193b-5p hsa-miR-3174 hsa-miR-590-3p hsa-miR-497-5p hsa-miR-582-3p hsa-miR-6819-3p hsa-miR-4500 hsa-miR-1185-5p hsa-miR-6855-5p hsa-miR-3619-5p hsa-miR-7845-5p hsa-miR-423-3p hsa-miR-6814-5p hsa-miR-4281 hsa-miR-4443 hsa-miR-563 hsa-miR-7110-3p hsa-miR-5680 hsa-miR-6079 hsa-miR-650 hsa-miR-6737-3p hsa-miR-27b-3p hsa-miR-920 hsa-miR-3929
hsa-miR-4301 hsa-miR-7974 hsa-miR-542-3p hsa-miR-5089-5p hsa-let-7g-5p hsa-miR-130a-3p hsa-miR-21-5p hsa-miR-125a-5p hsa-miR-6875-3p hsa-miR-130b-3p hsa-miR-4691-3p hsa-miR-6771-5p hsa-miR-3152-3p hsa-miR-6724-5p hsa-miR-3924 hsa-miR-3145-5p hsa-miR-25-5p hsa-miR-1233-5p hsa-miR-6791-3p hsa-miR-383-5p hsa-miR-658 hsa-miR-3155a hsa-miR-4712-3p hsa-miR-122b-5p hsa-miR-9-3p
hsa-miR-892a hsa-miR-30c-1-3p hsa-miR-6804-3p hsa-miR-4641 hsa-miR-302e hsa-miR-8088 hsa-miR-548k hsa-miR-6086 hsa-miR-6859-5p hsa-miR-7851-3p hsa-miR-219a-5p hsa-miR-522-3p hsa-miR-4659b-3p hsa-miR-3119 hsa-miR-4277 hsa-miR-1909-3p hsa-miR-6884-5p hsa-miR-4291 hsa-miR-4668-5p hsa-miR-6860 hsa-miR-6826-3p hsa-miR-4693-5p hsa-miR-4775 hsa-miR-7114-5p hsa-miR-598-3p
hsa-miR-3934-5p hsa-miR-23b-3p hsa-miR-1244 hsa-miR-4797-3p hsa-miR-92b-3p hsa-miR-335-5p hsa-miR-382-3p hsa-miR-372-3p hsa-miR-4724-3p hsa-miR-19a-3p hsa-miR-18a-3p hsa-miR-4264 hsa-miR-492 hsa-miR-507 hsa-miR-6811-3p hsa-miR-4645-3p hsa-miR-187-5p hsa-miR-557 hsa-miR-6843-3p hsa-miR-374c-3p hsa-miR-3974 hsa-miR-645 hsa-miR-1271-3p hsa-miR-4446-5p hsa-miR-149-5p
hsa-miR-5001-3p hsa-miR-4766-5p hsa-miR-4780 hsa-miR-548n hsa-miR-3143 hsa-miR-4779 hsa-miR-8068 hsa-miR-3680-5p hsa-miR-3146 hsa-miR-320a-3p hsa-miR-552-3p hsa-miR-548az-5p hsa-miR-222-3p hsa-miR-3134 hsa-miR-3907 hsa-miR-6071 hsa-miR-4477b hsa-miR-148b-3p hsa-miR-378a-5p hsa-miR-6891-5p hsa-miR-4731-5p hsa-miR-3120-5p hsa-miR-3943 hsa-miR-548aj-5p hsa-miR-454-5p
hsa-miR-3658 hsa-miR-1238-3p hsa-miR-153-5p hsa-miR-365b-3p hsa-miR-1914-3p hsa-miR-6514-3p hsa-miR-4703-3p hsa-miR-877-3p hsa-miR-7704 hsa-miR-2115-5p hsa-miR-30a-3p hsa-miR-545-5p hsa-miR-4728-5p hsa-miR-93-5p hsa-miR-2114-5p hsa-miR-4699-3p hsa-miR-1470 hsa-miR-4728-3p hsa-miR-3064-5p hsa-miR-7152-5p hsa-miR-6506-5p hsa-miR-7160-5p hsa-miR-4649-3p hsa-miR-4683 hsa-miR-514b-3p
hsa-miR-6889-3p hsa-miR-3150b-3p hsa-miR-3148 hsa-miR-1227-3p hsa-miR-500a-3p hsa-miR-4517 hsa-miR-6848-3p hsa-miR-548aw hsa-miR-4684-5p hsa-miR-3609 hsa-miR-6805-5p hsa-miR-7703 hsa-miR-6876-5p hsa-miR-6828-3p hsa-miR-6861-5p hsa-miR-3910 hsa-miR-1281 hsa-miR-4468 hsa-miR-548f-5p hsa-miR-4329 hsa-miR-3189-3p hsa-miR-8073 hsa-miR-410-3p hsa-miR-6785-3p hsa-miR-494-3p
hsa-miR-498-5p hsa-miR-31-5p hsa-miR-548ah-5p hsa-miR-1301-3p hsa-miR-1287-3p hsa-let-7b-5p hsa-miR-505-3p hsa-miR-4289 hsa-miR-361-5p hsa-miR-500a-5p hsa-miR-4768-3p hsa-miR-4793-3p hsa-miR-5001-5p hsa-miR-6881-3p hsa-miR-301a-3p hsa-miR-548c-3p hsa-miR-3187-5p hsa-miR-6836-3p hsa-miR-302a-3p hsa-miR-3156-3p hsa-miR-4251 hsa-let-7i-5p hsa-miR-4698 hsa-miR-3165 hsa-miR-202-5p
hsa-miR-640 hsa-miR-6747-3p hsa-miR-185-5p hsa-miR-15b-5p hsa-miR-887-5p hsa-miR-4763-5p hsa-miR-4733-5p hsa-miR-3908 hsa-miR-7854-3p hsa-miR-552-5p hsa-miR-520c-3p hsa-miR-551b-5p hsa-miR-455-5p hsa-miR-6818-3p hsa-miR-27a-3p hsa-miR-6849-3p hsa-miR-6507-3p hsa-miR-4524b-3p hsa-miR-1179 hsa-miR-5589-5p hsa-miR-5586-3p hsa-miR-6512-3p hsa-miR-490-5p hsa-miR-5697 hsa-miR-615-3p
hsa-miR-520b-3p hsa-miR-3163 hsa-miR-6728-3p hsa-miR-221-3p hsa-miR-5186 hsa-miR-3927-3p hsa-miR-548v hsa-miR-6134 hsa-miR-495-3p hsa-miR-302b-3p hsa-miR-6745 hsa-miR-18a-5p hsa-miR-5011-5p hsa-miR-4306 hsa-miR-6780b-3p hsa-miR-155-3p hsa-miR-101-5p hsa-miR-3928-3p hsa-miR-6124 hsa-miR-34b-3p hsa-miR-340-5p hsa-miR-4723-3p hsa-miR-4283 hsa-miR-34a-3p hsa-miR-4679
hsa-miR-4284 hsa-miR-548x-5p hsa-miR-4687-3p hsa-miR-6873-3p hsa-miR-6734-5p hsa-miR-6499-3p hsa-miR-6764-5p hsa-miR-186-3p hsa-miR-2114-3p hsa-miR-6765-5p hsa-miR-6833-5p hsa-miR-4701-3p hsa-miR-562 hsa-miR-185-3p hsa-miR-6887-3p hsa-miR-6798-5p hsa-miR-25-3p hsa-miR-550a-5p hsa-miR-3916 hsa-miR-4252 hsa-miR-5007-5p hsa-miR-196b-5p hsa-miR-380-5p hsa-miR-4786-5p hsa-miR-6500-3p
hsa-miR-6812-5p hsa-miR-922 hsa-miR-122-5p hsa-miR-4290 hsa-miR-3605-5p hsa-miR-367-3p hsa-miR-6737-5p hsa-miR-6831-5p hsa-miR-6793-3p hsa-miR-3663-5p hsa-miR-219b-3p hsa-miR-5682 hsa-miR-377-5p hsa-miR-1226-3p hsa-miR-633 hsa-miR-1250-3p hsa-miR-23a-3p hsa-miR-520e-3p hsa-miR-1539 hsa-miR-378a-3p hsa-miR-4786-3p hsa-miR-5571-5p hsa-miR-6778-5p hsa-miR-140-3p hsa-miR-6819-5p
hsa-miR-942-5p hsa-miR-17-5p hsa-miR-605-3p hsa-miR-490-3p hsa-miR-671-5p hsa-miR-4704-3p hsa-miR-30e-3p hsa-miR-3185 hsa-miR-519c-3p hsa-miR-3944-5p hsa-miR-145-3p hsa-miR-646 hsa-miR-3157-5p hsa-miR-151b hsa-miR-484 hsa-miR-3975 hsa-miR-4727-3p hsa-miR-3942-3p hsa-miR-3606-3p hsa-miR-627-3p hsa-miR-4795-3p hsa-miR-8064 hsa-miR-649 hsa-miR-106b-5p hsa-miR-30c-5p
hsa-miR-4310 hsa-miR-3666 hsa-miR-433-3p hsa-miR-519a-3p hsa-miR-4476 hsa-miR-1-3p hsa-miR-4533 hsa-miR-8058 hsa-miR-4772-5p hsa-miR-30d-5p hsa-miR-6736-5p hsa-miR-1285-3p hsa-miR-324-5p hsa-miR-324-3p hsa-miR-3122 hsa-miR-4695-5p hsa-miR-3913-5p hsa-miR-5588-3p hsa-miR-323a-3p hsa-miR-129-2-3p hsa-miR-7106-5p hsa-miR-5590-5p hsa-miR-3615 hsa-miR-7111-3p hsa-miR-7157-5p
hsa-miR-6794-3p hsa-miR-30b-3p hsa-miR-4498 hsa-miR-6504-5p hsa-miR-4460 hsa-miR-4312 hsa-miR-374a-5p hsa-miR-34a-5p hsa-miR-6869-5p hsa-miR-199b-5p hsa-miR-3161 hsa-miR-1288-5p hsa-miR-3612 hsa-miR-585-5p hsa-miR-186-5p hsa-miR-1261 hsa-miR-3188 hsa-miR-16-5p hsa-miR-30a-5p hsa-miR-510-3p hsa-miR-612 hsa-miR-513a-5p hsa-miR-92a-3p hsa-miR-6727-3p hsa-miR-506-3p
hsa-miR-6785-5p hsa-miR-450a-1-3p hsa-miR-197-3p hsa-miR-4747-5p hsa-miR-4511 hsa-miR-383-3p hsa-miR-4726-3p hsa-miR-3190-3p hsa-miR-127-5p hsa-miR-7856-5p hsa-miR-6790-3p hsa-let-7a-5p hsa-miR-1207-3p hsa-miR-2467-5p hsa-miR-3622a-5p hsa-miR-766-3p hsa-miR-5008-3p hsa-miR-6892-3p hsa-miR-544a hsa-miR-7107-5p hsa-miR-224-5p hsa-miR-4748 hsa-miR-4504 hsa-miR-6738-3p hsa-miR-6807-5p
hsa-miR-1825 hsa-miR-3156-5p hsa-miR-6515-3p hsa-miR-6777-3p hsa-miR-508-5p hsa-miR-4282 hsa-miR-3622b-5p hsa-miR-6826-5p hsa-miR-4257 hsa-miR-150-5p hsa-miR-340-3p hsa-miR-6825-3p hsa-miR-548g-5p hsa-let-7f-5p hsa-miR-133a-3p hsa-miR-4755-5p hsa-miR-6779-5p hsa-miR-4490 hsa-miR-6731-5p hsa-miR-1305 hsa-miR-513c-3p hsa-miR-30b-5p hsa-miR-1468-3p hsa-miR-22-3p hsa-miR-5100
hsa-miR-6774-5p hsa-miR-1207-5p hsa-miR-1234-3p hsa-miR-517-5p hsa-miR-6847-3p hsa-miR-4722-5p hsa-miR-4671-3p hsa-miR-192-5p hsa-miR-1260b hsa-miR-373-3p hsa-miR-4756-3p hsa-miR-5583-3p hsa-miR-548l hsa-miR-8089 hsa-miR-6892-5p hsa-miR-1910-3p hsa-miR-3674 hsa-miR-6749-3p hsa-miR-8082 hsa-miR-762 hsa-miR-15a-5p hsa-miR-4279 hsa-miR-3170 hsa-miR-6812-3p hsa-miR-6829-3p
hsa-miR-125b-5p hsa-miR-26b-5p hsa-miR-4797-5p hsa-miR-5572 hsa-miR-374a-3p hsa-miR-4639-3p hsa-miR-6811-5p hsa-miR-124-3p hsa-miR-544b hsa-miR-6850-3p hsa-miR-6845-3p hsa-miR-3125 hsa-miR-4478 hsa-miR-520a-3p hsa-miR-302f hsa-miR-216b-3p hsa-miR-5787 hsa-miR-550a-3-5p hsa-miR-19b-3p hsa-miR-423-5p hsa-miR-4458 hsa-miR-512-3p hsa-miR-6849-5p hsa-miR-302d-3p hsa-miR-4722-3p
hsa-miR-3614-5p hsa-miR-6722-3p hsa-miR-3202 hsa-miR-4464 hsa-miR-2467-3p hsa-miR-3685 hsa-miR-6813-5p hsa-miR-7157-3p hsa-miR-6799-5p hsa-miR-6085 hsa-miR-20b-5p hsa-miR-603 hsa-miR-98-5p hsa-miR-3667-3p hsa-miR-146a-3p hsa-miR-5006-3p hsa-miR-4475 hsa-miR-224-3p hsa-miR-208b-5p hsa-miR-3173-3p hsa-miR-5688 hsa-miR-3162-3p hsa-miR-4802-3p hsa-miR-421 hsa-miR-6840-3p
hsa-miR-6795-3p hsa-miR-4687-5p hsa-miR-4663 hsa-miR-5000-3p hsa-miR-6732-5p hsa-miR-3977 hsa-miR-4787-5p hsa-miR-501-5p hsa-miR-598-5p hsa-miR-155-5p hsa-miR-5582-5p hsa-miR-1251-5p hsa-miR-6831-3p hsa-miR-3679-3p hsa-miR-10b-5p hsa-miR-7106-3p hsa-miR-513a-3p hsa-miR-425-5p hsa-miR-1264 hsa-miR-3074-5p hsa-miR-605-5p hsa-miR-548t-5p hsa-miR-6068 hsa-miR-4318 hsa-miR-329-5p
hsa-miR-363-5p hsa-miR-374b-5p hsa-miR-149-3p hsa-miR-4644 hsa-miR-3689a-3p hsa-miR-3679-5p hsa-miR-3649 hsa-miR-622 hsa-miR-24-3p hsa-miR-3925-3p hsa-miR-6788-5p hsa-miR-661 hsa-miR-190a-3p hsa-miR-6890-5p hsa-miR-3689b-3p hsa-miR-3678-3p hsa-miR-6821-3p hsa-miR-5690 hsa-miR-200b-5p hsa-miR-3145-3p hsa-miR-570-3p hsa-miR-6888-3p hsa-miR-6720-5p hsa-miR-5193 hsa-miR-935
hsa-miR-15b-3p hsa-miR-653-5p hsa-miR-4295 hsa-miR-432-5p hsa-miR-3714 hsa-miR-520d-3p hsa-miR-1976 hsa-miR-483-3p hsa-miR-5009-5p hsa-miR-670-3p hsa-miR-6773-5p hsa-miR-7847-3p hsa-miR-128-3p hsa-miR-654-3p hsa-miR-6746-5p hsa-miR-599 hsa-miR-32-5p hsa-miR-6734-3p hsa-miR-195-5p hsa-miR-3622a-3p hsa-miR-218-5p hsa-miR-550b-2-5p hsa-miR-6726-5p hsa-miR-8057 hsa-miR-29a-5p
hsa-miR-1225-3p hsa-miR-764 hsa-miR-296-5p hsa-miR-216a-5p hsa-miR-103a-3p hsa-miR-7-5p hsa-miR-5591-5p hsa-miR-519d-3p hsa-miR-620 hsa-miR-4492 hsa-miR-107 hsa-miR-1304-5p hsa-miR-939-3p hsa-miR-889-3p hsa-miR-6165 hsa-miR-148b-5p hsa-miR-4796-3p hsa-miR-125a-3p hsa-miR-1247-3p hsa-miR-455-3p hsa-miR-4782-3p hsa-miR-635 hsa-miR-548e-5p hsa-miR-6720-3p hsa-miR-4481
hsa-miR-4738-3p hsa-miR-8485 hsa-miR-5692c hsa-miR-3646 hsa-miR-5582-3p hsa-miR-3144-5p hsa-miR-6847-5p hsa-miR-369-3p hsa-miR-873-5p hsa-miR-6069 hsa-miR-302c-3p hsa-miR-30c-2-3p hsa-miR-3617-3p hsa-miR-4537 hsa-miR-6088 hsa-miR-766-5p hsa-miR-4324 hsa-miR-200a-5p hsa-miR-4770 hsa-miR-5003-3p hsa-miR-668-5p hsa-miR-6817-3p hsa-miR-3184-5p hsa-miR-4436a hsa-miR-6131
hsa-miR-8077 hsa-miR-4785 hsa-miR-1252-3p hsa-miR-485-5p hsa-miR-199a-5p hsa-miR-3155b hsa-miR-106a-5p hsa-miR-4659a-3p hsa-miR-4772-3p hsa-miR-6779-3p hsa-miR-4727-5p hsa-miR-3622b-3p hsa-miR-761 hsa-miR-5693 hsa-miR-130a-5p hsa-miR-4745-5p hsa-miR-615-5p hsa-miR-6761-3p hsa-miR-503-5p hsa-miR-6778-3p hsa-miR-6788-3p hsa-miR-6804-5p hsa-miR-1262 hsa-miR-3192-5p hsa-miR-6888-5p
hsa-miR-151a-5p hsa-let-7d-5p hsa-miR-215-5p hsa-miR-214-3p hsa-miR-7977 hsa-miR-619-5p hsa-miR-208a-5p hsa-miR-6883-3p hsa-miR-4798-3p hsa-miR-6883-5p hsa-miR-301b-3p hsa-miR-6776-5p hsa-miR-554 hsa-miR-802 hsa-miR-1915-3p hsa-miR-493-3p hsa-miR-129-1-3p hsa-let-7e-5p hsa-miR-6780a-3p hsa-miR-5196-5p hsa-miR-3613-3p hsa-miR-4733-3p hsa-miR-6761-5p hsa-miR-623 hsa-miR-6769b-3p
hsa-miR-760 hsa-miR-454-3p hsa-miR-214-5p hsa-miR-6090 hsa-miR-4505 hsa-miR-4280 hsa-miR-3193 hsa-miR-505-5p hsa-miR-6877-3p hsa-miR-6768-3p hsa-miR-4485-5p hsa-miR-2116-3p hsa-let-7c-5p hsa-miR-7-2-3p hsa-miR-512-5p
